GO term: integrin biosynthetic process
Species: Mus musculus
Database: Gene Ontology annotations
Description: The chemical reactions and pathways resulting in the formation of integrins, a large family of transmembrane proteins that act as receptors for cell-adhesion molecules.
Identifier: GO:0045112
Synonyms: integrin anabolism; integrin biosynthesis; integrin formation; integrin synthesis
Parent terms: is a macromolecule biosynthetic process; part of plasma membrane organization
Aspect: biological process
Evidence codes: IEA electronic annotation; ISO sequence orthology

Genes annotated directly (1):
- Col5a1 (collagen, type V, alpha 1): involved in, IEA; ISO
